Set: regulation of store-operated calcium entry
Species: Homo sapiens
Database: Harmonizome dataset GO Biological Process Annotations 2025
Description: Any process that modulates the frequency, rate or extent of store-operated calcium entry. (Gene Ontology, GO_2001256)
Link: http://amigo.geneontology.org/amigo/term/GO:2001256
Set type: biological process
Association: gene-biological process associations from curated gene annotations
Measurement: association by literature curation

Genes (10):
CD84 SLC8B1 HOMER1 GRAMD2A SARAF HOMER2 STIM1 HOMER3 EFHB CASQ1
